# Midazolam maleate

Organism: Homo sapiens
Source: DSigDB
Evidence: text mining of abstracts

Genes named with it (34):
- SLC52A2 (solute carrier family 52 member 2): PMID 22912432, 20082578, 19833845, 23585187, 24345506, 24460184
- AURKB (aurora kinase B): PMID 21474657, 23293300, 24085261, 24969327, 20658680, 21210253
- TNF (tumor necrosis factor): PMID 21988224, 22128450, 21620874, 20084375, 24349401
- CFB (complement factor B): PMID 24853014, 23039801, 22569079, 23570259, 23941285, 24464922
- SLC25A20 (solute carrier family 25 member 20): PMID 23665495, 22558499, 21617274, 21919687, 21159950, 24460184
- TRAPPC9 (trafficking protein particle complex subunit 9): PMID 24988461, 21245731, 20599400, 22014182, 19857560, 21159950
- ALB (albumin): PMID 21627485, 21630018, 23225350, 23068416, 20233841, 23077106
- HBB (hemoglobin subunit beta): PMID 22452492, 22577050, 24864578, 20849497, 23328334, 20437680
- PLXNA3 (plexin A3): PMID 22624099, 21062776, 19960413, 23096426, 23678434, 21235585
- CYP2D7 (cytochrome P450 family 2 subfamily D member 7 (gene/pseudogene)): PMID 21868471, 20020418, 20007294, 20009351, 21849623
- IL6 (interleukin 6): PMID 21400122, 23328058, 21044333, 21044333, 21319354, 21319354
- DECR1 (2,4-dienoyl-CoA reductase 1): PMID 23777257, 23530090, 24486455, 20020418, 24008365, 22652334
- BDNF-AS (BDNF antisense RNA): PMID 23589091, 24103211, 22139606, 22139606, 22139606
- CYREN (cell cycle regulator of NHEJ): PMID 21563558, 22710004, 20116842, 20531170, 21861267, 22480557
- CDT1 (chromatin licensing and DNA replication factor 1): PMID 20444024, 22558499, 20503931, 22870815, 22870815, 24234588
- MAPK3 (mitogen-activated protein kinase 3): PMID 21763355, 24182621, 24182621, 24349401, 21682888
- CYGB (cytoglobin): PMID 20214408, 21358120, 20739919, 21474682, 24114901, 23131857
- GYPE (glycophorin E (MNS blood group)): PMID 20068078, 21295126, 24211708, 24211708, 20713656, 20713656
- PPIG (peptidylprolyl isomerase G): PMID 22924488, 22339466, 22122233, 23707193, 22454420, 22870815
- CYP2B6 (cytochrome P450 family 2 subfamily B member 6): PMID 23160819, 23160819, 24924386, 20444025, 23118326, 22912432
- HLP (hyperkeratosis lenticularis perstans): PMID 19889885, 20814158, 23689718, 20012430, 20739919, 20565457
- SGSM3 (small G protein signaling modulator 3): PMID 21804705, 21826832, 24344783, 24644397, 20650046
- CYP2C8 (cytochrome P450 family 2 subfamily C member 8): PMID 21680781, 22871995, 24024898, 20954901, 23230007, 24472406
- SPRR2A (small proline rich protein 2A): PMID 25069199, 24749319, 22990330, 19713256, 24624849
- HSD17B6 (hydroxysteroid 17-beta dehydrogenase 6): PMID 22177374, 23324807, 23530090, 21770725, 20697309, 20844025
- BAG3 (BAG cochaperone 3): PMID 23216472, 23166548, 22076615, 21596190, 22433638, 22512393
- SLC6A3 (solute carrier family 6 member 3): PMID 23296183, 21889957, 21920406, 21560973, 21209156, 21497611
- ABCG2 (ATP binding cassette subfamily G member 2 (JR blood group)): PMID 23293300, 23305158, 23305158, 24100471, 23385102
- ARSA (arylsulfatase A): PMID 20462041, 20470336, 21701471, 23833848, 20306569, 24106357
- INS (insulin): PMID 20392591, 20413337, 22218752, 20705496, 25000694, 21256788
- IGLL3P (immunoglobulin lambda like polypeptide 3, pseudogene): PMID 23056852, 20977851, 18252029, 22335736, 24854758
- LDHA (lactate dehydrogenase A): PMID 21063835, 21121944, 22379573, 22031626, 22674469, 20399989
- BBS9 (Bardet-Biedl syndrome 9): PMID 23587531, 24922600, 20537491, 22252655, 24588344, 20458918
- NFKBIL1 (NFKB inhibitor like 1): PMID 23939663, 23738582, 21191377, 23748747, 23748747, 23381882
